Disease: senile cataract
Species: Rattus norvegicus
Database: Alliance of Genome Resources disease annotations
Description: A cataract that is characterized by thickening and loss of transparency of the lens with age progression, caused by a multifactorial etiology related to aging.
Identifier: DOID:9669
Synonyms: age-related cataract
Parent terms: is a cataract; is a Diseases of the Aged
Child terms with annotated genes: nuclear senile cataract (1)
Evidence codes: IEA electronic annotation

Associated genes (18):
- Atm (ATM serine/threonine kinase): implicated via orthology, IEA based on ATM (Hsa)
- Cat (catalase): marker via orthology, IEA based on CAT (Hsa)
- Cdkn1b (cyclin-dependent kinase inhibitor 1B): marker via orthology, IEA based on CDKN1B (Hsa)
- Ercc2 (ERCC excision repair 2, TFIIH core complex helicase subunit): implicated via orthology, IEA based on ERCC2 (Hsa)
- Gsr (glutathione-disulfide reductase): marker via orthology, IEA based on GSR (Hsa)
- Gstm1 (glutathione S-transferase mu 1): implicated via orthology, IEA based on GSTM1 (Hsa)
- Gstm2 (glutathione S-transferase mu 2): implicated via orthology, IEA based on GSTM1 (Hsa)
- Gstp1 (glutathione S-transferase pi 1): implicated via orthology, IEA based on GSTP1 (Hsa)
- Gstt1 (glutathione S-transferase theta 1): implicated via orthology, IEA based on GSTT1 (Hsa)
- Hspa1b (heat shock protein family A (Hsp70) member 1B): implicated via orthology, IEA based on HSPA1B (Hsa)
- Mt2 (metallothionein 2): marker via orthology, IEA based on MT2A (Hsa)
- Nat1 (N-acetyltransferase 1): implicated via orthology, IEA based on NAT2 (Hsa)
- Nat2 (N-acetyltransferase 2): implicated via orthology, IEA based on NAT2 (Hsa)
- Nat3 (N-acetyltransferase 3): implicated via orthology, IEA based on NAT2 (Hsa)
- Ogg1 (8-oxoguanine DNA glycosylase): implicated via orthology, IEA based on OGG1 (Hsa)
- Sirt1 (sirtuin 1): marker via orthology, IEA based on SIRT1 (Hsa)
- Wrn (WRN RecQ like helicase): implicated via orthology, IEA based on WRN (Hsa)
- Xrcc1 (X-ray repair cross complementing 1): implicated via orthology, IEA based on XRCC1 (Hsa)

Further genes annotated to more specific terms (1):
- Fto (FTO, alpha-ketoglutarate dependent dioxygenase)
